THIAMYLAL
Homo sapiens, Probes & Drugs

Targets (22):
- CYP3A4 (cytochrome P450 family 3 subfamily A member 4): biochemical pActivity 4.9
- FTL (ferritin light chain): biochemical pActivity 4.45
- GABRA1 (gamma-aminobutyric acid type A receptor subunit alpha1): positive allosteric modulator; drug target
- GABRA2 (gamma-aminobutyric acid type A receptor subunit alpha2): positive allosteric modulator; drug target
- GABRA3 (gamma-aminobutyric acid type A receptor subunit alpha3): positive allosteric modulator; drug target
- GABRA4 (gamma-aminobutyric acid type A receptor subunit alpha4): positive allosteric modulator; drug target
- GABRA5 (gamma-aminobutyric acid type A receptor subunit alpha5): positive allosteric modulator; drug target
- GABRA6 (gamma-aminobutyric acid type A receptor subunit alpha6): positive allosteric modulator; drug target
- GABRB1 (gamma-aminobutyric acid type A receptor subunit beta1): positive allosteric modulator; drug target
- GABRB2 (gamma-aminobutyric acid type A receptor subunit beta2): positive allosteric modulator; drug target
- GABRB3 (gamma-aminobutyric acid type A receptor subunit beta3): positive allosteric modulator; drug target
- GABRD (gamma-aminobutyric acid type A receptor subunit delta): positive allosteric modulator; drug target
- GABRE (gamma-aminobutyric acid type A receptor subunit epsilon): positive allosteric modulator; drug target
- GABRG1 (gamma-aminobutyric acid type A receptor subunit gamma1): positive allosteric modulator; drug target
- GABRG2 (gamma-aminobutyric acid type A receptor subunit gamma2): positive allosteric modulator; drug target
- GABRG3 (gamma-aminobutyric acid type A receptor subunit gamma3): positive allosteric modulator; drug target
- GABRP (gamma-aminobutyric acid type A receptor subunit pi): positive allosteric modulator; drug target
- GABRQ (gamma-aminobutyric acid type A receptor subunit theta): positive allosteric modulator; drug target
- KCNJ11 (potassium inwardly rectifying channel subfamily J member 11): inhibitor
- KCNJ8 (potassium inwardly rectifying channel subfamily J member 8): inhibitor
- NR1I2 (nuclear receptor subfamily 1 group I member 2): biochemical pActivity 4.85; cellular pActivity 5.29
- RORC (RAR related orphan receptor C): biochemical pActivity 5.0
